Organism: Xenopus laevis
Source: Gene Ontology annotations
Aspect: molecular function
Evidence codes: IEA electronic annotation; IPI physical interaction; ISO sequence orthology; ISS sequence or structural similarity

Genes annotated directly (15):
- thra.S (thyroid hormone receptor alpha S homeolog): enables, IPI with rxra.L PMID:8969201; IEA
- neurod1.L (neuronal differentiation 1 L homeolog): enables, IPI with hey1.S PMID:15531363; IPI with hes2.L PMID:17008450; IEA
- thra.L (thyroid hormone receptor alpha L homeolog): enables, IPI with rxra.L PMID:8969201; IPI with UniProtKB:P51129 PMID:8969201; IEA
- rxra.L (retinoid X receptor alpha L homeolog): enables, IPI with thrb.L PMID:7590246; IPI with thra.L PMID:8969201; IPI with UniProtKB:P18115 PMID:8969201; IEA
- neurod4.L (neuronal differentiation 4 L homeolog): enables, IPI with hey1.S PMID:15531363; IPI with hes2.L PMID:17008450; IEA
- hes1.L (hes family bHLH transcription factor 1 L homeolog): enables, IPI with hey1.S PMID:14648848; IPI with hey1.S PMID:15531363; IPI with hes2.L PMID:17008450
- thrb.L (thyroid hormone receptor, beta L homeolog): enables, IPI with rxra.L PMID:7590246; IEA
- ccdc89.L (coiled-coil domain containing 89 L homeolog): enables, IPI with hey1.S PMID:14648848
- hes4.L (hes family bHLH transcription factor 4 L homeolog): enables, IPI with hey1.S PMID:14648848; IPI with hey1.S PMID:15531363
- rxrg.L (retinoid X receptor gamma L homeolog): enables, IPI with thra.L PMID:8969201; IEA
- stag1.S (STAG1 cohesin complex component S homeolog): enables, IPI with UniProtKB:Q14683 PMID:11076961
- fzd4.S (frizzled class receptor 4 S homeolog): enables, ISO PMID:11044615
- atr.L (ATR serine/threonine kinase L homeolog): enables, IPI with UniProtKB:B7ZS92 PMID:16530042
- hey1.S (hes related family bHLH transcription factor with YRPW motif 1 S homeolog): enables, IPI with hes1.L PMID:14648848; IPI with ccdc89.L PMID:14648848; IPI with hes4.L PMID:14648848; IPI with neurod4.L PMID:15531363; 4 more
- hes2.L (hes family bHLH transcription factor 2 L homeolog): enables, IPI with hey1.S PMID:15531363; IPI with neurod4.L PMID:17008450; IPI with hes1.L PMID:17008450; IPI with neurod1.L PMID:17008450

Genes annotated directly: enables, IEA (81):
taf9b.L, macroh2a1.L, h2ax.S, taf9b.S, jam3.S, nfyc.S, rragd.S, abtb3.L, rxrb.L, dr1.S, h2bc11.S, nfyc.L, neurog1.L, thrb.S, neurod2.S, h2ax.2.L, taf8.S, h3c8.S, XB5731801.S, cenpa.L, taf11.S, supt3h.L, rragd.L, drap1.S, sos1.S,
taf4.S, macroh2a2.L, nfyb.S, neurog2.L, micu1.S, dr1.L, taf6.L, taf12.S, taf12.L, supt7l.S, h2ac17.L, neurod2.L, h2axl.S, rxra.S, neurog3.L, neurod4.S, sos1.L, supt7l.L, h3-5.S, taf4.L, h2ax.L, h2ax.2.S, h2aj.S, pole4.L, abtb2.S,
taf6l.S, h3c14.L, dgkd.L, h4c1.L, neurog2.S, cenpt.L, jam3.L, h3-3a.L, h3-5.L, taf13.S, rxrb.S, sos2.L, pole3.L, taf4b.S, drap1.L, abtb2.L, h2ac1.S, h2az1.L, taf3.S, macroh2a2.S, neurog3.S, cenps.L, neurod6.L, sos2.S, neurod1.S,
abtb3.S, h2ac7.S, chrac1.S, nfyb.L, rragc.S, dgkd.S

Genes annotated directly: enables, ISS (19):
fxr1.L, miga1.L, pafah1b1.L, qtrt2.L, hes1.S, sephs1.L, vapb.S, fmr1.S, tcf3.L, tpm1.L, krt78.8.L, tcf12.L, ppp2cal.S, chuk.S, fxr1.S, runx1.L, fmr1.L, krt78.6.L, miga2.L

GO term: protein heterodimerization activity
Binding to a nonidentical protein to form a heterodimer.
Identifier: GO:0046982
Parent terms: is a protein dimerization activity
